Organism: Homo sapiens
Source: miEAA, MNDR precursor

microRNAs (410):
hsa-mir-195, hsa-mir-191, hsa-mir-501, hsa-mir-145, hsa-mir-216b, hsa-mir-134, hsa-mir-627, hsa-mir-320a, hsa-mir-449b, hsa-mir-935, hsa-mir-302a, hsa-mir-150, hsa-mir-182, hsa-mir-23b, hsa-mir-638, hsa-mir-487b, hsa-mir-1915, hsa-mir-1245b, hsa-mir-605, hsa-mir-614, hsa-mir-22, hsa-mir-502, hsa-let-7e, hsa-mir-2355, hsa-mir-637,
hsa-mir-544a, hsa-mir-147b, hsa-mir-330, hsa-mir-593, hsa-mir-152, hsa-mir-210, hsa-mir-654, hsa-mir-1227, hsa-mir-647, hsa-mir-337, hsa-mir-99a, hsa-mir-106b, hsa-mir-382, hsa-mir-1207, hsa-mir-142, hsa-mir-513c, hsa-mir-513b, hsa-mir-424, hsa-mir-369, hsa-mir-718, hsa-mir-449c, hsa-mir-1301, hsa-mir-520a, hsa-mir-421, hsa-mir-374a,
hsa-mir-190b, hsa-mir-582, hsa-mir-483, hsa-mir-378a, hsa-mir-765, hsa-mir-125a, hsa-mir-33b, hsa-mir-1296, hsa-mir-1180, hsa-mir-711, hsa-mir-34b, hsa-mir-922, hsa-mir-633, hsa-mir-381, hsa-mir-873, hsa-mir-589, hsa-mir-3196, hsa-mir-378g, hsa-mir-1323, hsa-mir-657, hsa-mir-10b, hsa-mir-214, hsa-mir-3151, hsa-mir-181c, hsa-mir-508,
hsa-mir-632, hsa-mir-557, hsa-mir-93, hsa-mir-29c, hsa-mir-448, hsa-mir-1258, hsa-mir-454, hsa-mir-668, hsa-mir-378f, hsa-mir-660, hsa-mir-511, hsa-mir-216a, hsa-mir-2110, hsa-mir-552, hsa-mir-630, hsa-mir-671, hsa-mir-636, hsa-mir-326, hsa-mir-323b, hsa-mir-130a, hsa-mir-524, hsa-mir-520d, hsa-mir-548b, hsa-mir-497, hsa-mir-422a,
hsa-mir-146a, hsa-mir-126, hsa-mir-302b, hsa-mir-564, hsa-mir-449a, hsa-mir-1471, hsa-mir-567, hsa-mir-518b, hsa-mir-507, hsa-mir-624, hsa-mir-708, hsa-mir-365b, hsa-mir-520b, hsa-mir-193a, hsa-mir-499b, hsa-mir-32, hsa-mir-1266, hsa-mir-324, hsa-mir-17, hsa-mir-617, hsa-mir-744, hsa-mir-487a, hsa-mir-1245a, hsa-let-7i, hsa-mir-583,
hsa-mir-185, hsa-mir-140, hsa-mir-619, hsa-mir-938, hsa-mir-342, hsa-mir-301a, hsa-mir-518f, hsa-mir-143, hsa-mir-224, hsa-mir-622, hsa-mir-590, hsa-mir-222, hsa-mir-198, hsa-mir-331, hsa-mir-595, hsa-mir-551a, hsa-let-7g, hsa-mir-190a, hsa-mir-1234, hsa-mir-933, hsa-mir-302e, hsa-mir-122, hsa-mir-3163, hsa-mir-874, hsa-mir-629,
hsa-mir-628, hsa-mir-658, hsa-mir-495, hsa-mir-646, hsa-mir-30a, hsa-mir-616, hsa-mir-34c, hsa-mir-188, hsa-mir-1297, hsa-let-7b, hsa-mir-296, hsa-mir-610, hsa-mir-135b, hsa-mir-539, hsa-mir-599, hsa-mir-500a, hsa-mir-346, hsa-mir-215, hsa-mir-1273c, hsa-mir-1827, hsa-mir-23a, hsa-mir-522, hsa-mir-506, hsa-mir-127, hsa-mir-2861,
hsa-mir-148a, hsa-let-7d, hsa-mir-328, hsa-mir-371a, hsa-mir-34a, hsa-mir-450b, hsa-mir-519b, hsa-mir-378i, hsa-mir-659, hsa-mir-433, hsa-mir-661, hsa-mir-596, hsa-mir-452, hsa-mir-379, hsa-mir-1469, hsa-mir-148b, hsa-mir-519e, hsa-mir-525, hsa-mir-1299, hsa-mir-625, hsa-mir-3186, hsa-mir-591, hsa-mir-758, hsa-mir-106a, hsa-mir-376b,
hsa-mir-493, hsa-mir-20b, hsa-mir-601, hsa-mir-500b, hsa-mir-1287, hsa-mir-100, hsa-mir-432, hsa-mir-211, hsa-mir-132, hsa-mir-107, hsa-mir-384, hsa-mir-299, hsa-mir-575, hsa-mir-544b, hsa-mir-378e, hsa-mir-3148, hsa-mir-494, hsa-mir-642b, hsa-mir-569, hsa-mir-520c, hsa-mir-526b, hsa-mir-223, hsa-mir-199b, hsa-mir-484, hsa-mir-542,
hsa-mir-370, hsa-mir-548c, hsa-mir-197, hsa-mir-505, hsa-mir-488, hsa-mir-766, hsa-mir-302d, hsa-mir-1271, hsa-mir-151a, hsa-mir-19a, hsa-mir-149, hsa-mir-517a, hsa-mir-1275, hsa-mir-202, hsa-mir-301b, hsa-mir-602, hsa-mir-592, hsa-mir-1256, hsa-mir-383, hsa-mir-410, hsa-mir-431, hsa-mir-611, hsa-mir-571, hsa-mir-200a, hsa-mir-208b,
hsa-mir-642a, hsa-mir-373, hsa-mir-640, hsa-mir-492, hsa-mir-520e, hsa-mir-1246, hsa-mir-96, hsa-mir-30e, hsa-mir-196b, hsa-mir-489, hsa-mir-340, hsa-mir-425, hsa-mir-1290, hsa-mir-297, hsa-mir-10a, hsa-mir-92b, hsa-mir-378h, hsa-mir-1181, hsa-mir-367, hsa-mir-663b, hsa-mir-363, hsa-mir-155, hsa-mir-1224, hsa-mir-942, hsa-mir-451a,
hsa-mir-375, hsa-mir-577, hsa-mir-95, hsa-mir-561, hsa-mir-1286, hsa-mir-767, hsa-mir-600, hsa-mir-641, hsa-mir-217, hsa-mir-944, hsa-mir-377, hsa-mir-28, hsa-mir-1247, hsa-mir-362, hsa-mir-411, hsa-mir-302f, hsa-mir-212, hsa-mir-204, hsa-mir-662, hsa-mir-320e, hsa-mir-193b, hsa-mir-675, hsa-mir-144, hsa-mir-503, hsa-mir-518e,
hsa-mir-1179, hsa-mir-1303, hsa-mir-523, hsa-mir-760, hsa-mir-409, hsa-mir-141, hsa-mir-655, hsa-mir-335, hsa-let-7c, hsa-mir-455, hsa-mir-300, hsa-mir-1236, hsa-mir-30d, hsa-mir-27a, hsa-mir-520h, hsa-mir-519c, hsa-mir-572, hsa-mir-27b, hsa-mir-147a, hsa-mir-429, hsa-mir-520f, hsa-mir-99b, hsa-mir-663a, hsa-mir-98, hsa-mir-519d,
hsa-mir-200b, hsa-mir-1260a, hsa-mir-520g, hsa-mir-339, hsa-mir-30b, hsa-mir-26b, hsa-mir-527, hsa-mir-136, hsa-mir-31, hsa-mir-29a, hsa-mir-361, hsa-mir-146b, hsa-mir-769, hsa-mir-608, hsa-mir-612, hsa-mir-133b, hsa-mir-570, hsa-mir-598, hsa-mir-187, hsa-mir-603, hsa-mir-1231, hsa-mir-365a, hsa-mir-20a, hsa-mir-323a, hsa-mir-4306,
hsa-mir-650, hsa-mir-4257, hsa-mir-1202, hsa-mir-192, hsa-mir-885, hsa-mir-635, hsa-mir-615, hsa-mir-298, hsa-mir-25, hsa-mir-1228, hsa-mir-1909, hsa-mir-652, hsa-mir-325, hsa-mir-338, hsa-mir-504, hsa-mir-15b, hsa-mir-574, hsa-mir-498, hsa-mir-154, hsa-mir-532, hsa-mir-1293, hsa-mir-18b, hsa-mir-221, hsa-mir-372, hsa-mir-490,
hsa-mir-1183, hsa-mir-151b, hsa-mir-545, hsa-mir-510, hsa-mir-3940, hsa-mir-1305, hsa-mir-648, hsa-mir-33a, hsa-mir-376c, hsa-mir-485, hsa-mir-200c, hsa-mir-208a, hsa-mir-518c, hsa-mir-378c, hsa-mir-374b, hsa-mir-302c, hsa-mir-186, hsa-mir-181d, hsa-mir-517c, hsa-mir-423, hsa-mir-451b, hsa-mir-15a, hsa-mir-205, hsa-mir-183, hsa-mir-139,
hsa-mir-1229, hsa-mir-491, hsa-mir-130b, hsa-mir-18a, hsa-mir-499a, hsa-mir-378b, hsa-mir-584, hsa-mir-621, hsa-mir-1249, hsa-mir-1322

microRNA set: Leukoplakia oral
